Disease: Cytomegalovirus viremia
Species: Homo sapiens
Database: DisGeNET, all sources
UMLS: C0877635
Class: Disease or Syndrome

Score below 0.1, mostly text-mined (17):
- GEM (GTP binding protein overexpressed in skeletal muscle)
- KIR3DL1 (killer cell immunoglobulin like receptor, three Ig domains and long cytoplasmic tail 1)
- KLRC2 (killer cell lectin like receptor C2)
- IFNL3 (interferon lambda 3)
- ACTG1 (actin gamma 1)
- CASP1 (caspase 1)
- CD34 (CD34 molecule)
- GZMB (granzyme B)
- IFNG (interferon gamma)
- IL2RA (interleukin 2 receptor subunit alpha)
- CXCL10 (C-X-C motif chemokine ligand 10)
- ISG20 (interferon stimulated exonuclease gene 20)
- KIR2DL3 (killer cell immunoglobulin like receptor, two Ig domains and long cytoplasmic tail 3)
- PSMB8 (proteasome 20S subunit beta 8)
- B3GAT1 (beta-1,3-glucuronyltransferase 1)
- KIR2DS2 (killer cell immunoglobulin like receptor, two Ig domains and short cytoplasmic tail 2)
- MICA (MHC class I polypeptide-related sequence A)
